# SOX13 (SRY-box transcription factor 13) (part 1 of 4)

Organism: Homo sapiens
Source: GTRD 20.06
Method: at least one ChIP-seq meta-cluster of the factor in the promoter, -1000 to +100 bp from the transcription start site

Bound genes (9200):
AMOTL2, LRRD1, SLC29A1, UGT2A3, ATG16L1, ENSG00000242136, ENTPD1-AS1, DRC7, ENSG00000231294, ENSG00000234494, ENSG00000264772, C17orf114, GEMIN2, RTTN, UGGT1, NRP1, SCFD2, GOLGA8A, CCDC157, ATR, CD63, FGF20, LDLRAD4, PDLIM7, SCAT1,
TRMT13, ENSG00000248996, TRIM45, PECR, ENSG00000234568, CDIPT, APOL1, SFXN5, HSD17B7P2, SECTM1, CFAP20, GSK3A, TNIP2, MNAT1, AC010327.5, ENSG00000258325, IKZF3, DNAJC10, TBCB, NBPF25P, GRID1-AS2, TRIM56, CYP7A1, MMP20, AC009309.1,
SNX17, DDX11L10, TMBIM6, ERBB2, PTPRM, ZMYND11, LOC100507562, GARS1, ARHGAP32, IFT56, CDK5, BLVRA, VPS52, NOMO3, DPY19L4, MRPL4, ENSG00000280186, B3GNT8, AC107884.2, ENSG00000198948, ENSG00000256372, WDR54, HP, LCDR, ENSG00000227702,
EIF2B3, H2BC7, STIM1, AL807740.1, RN7SL132P, AC005696.1, H4C11, NR2F1-AS1, ENSG00000159216, EEF1AKMT2, HAAO, PPAN, ALKBH2, AGR2, LUZP1, LOC112268136, LOC124905119, MTARC1, ENSG00000255585, INTS1, GTF3C1, MIX23, HIPK3, FGFR4, NTNG1,
FAM174A-DT, PTP4A2, LINC00853, TEFM, EVL, STYX, ENSG00000240992, KMT2A, TLE2, DYNLT4, APMAP, EXT2, FOXQ1, NOTUM, BPHL, ENSG00000272762, CCDC92, PHIP, USP2-AS1, WDR20, ENSG00000226435, ENSG00000233937, AKIRIN1, DDB1, TCEA2,
VAT1, RAP1GAP, CARD19, PACRG-AS3, ORC4, DDX31, ADSS1, FCHSD2, HACE1, FGF9, OSER1-DT, LOX, ENSG00000280671, MTF2, CMPK1, S100A4, PAPLN, IRF9, SERPINA12, DENND4B, BOLA1, RPS16, AC092941.2, SPAG1, PABPC1,
TNNC1, PAWR, IPPK, MRPL41, AC015802.5, ENSG00000220804, RPL26L1-AS1, ACD, GIPC2, RMDN2, ITGB1BP1, CREB1, SUN2, PRKY, MYO19, MIR3622B, CENPT, ENSG00000280303, TOP2B, PLXND1, RAB3B, TCAM1P, UGT2B4, ATOH8, ERCC6L2-AS1,
CALM1, ENSG00000267395, CUEDC2, C11orf68, SNX27, MIR6781, SMIM26, UBE2I-AS1, DNAI7, MIR4514, ENSG00000230952, AL022157.1, CDKN2B, ANGPTL8, SLC5A2, AL033528.2, GNAS, LRP1, CHST13, SLC9A5, ACTR6, SLC16A4, PCBP1-AS1, ENSG00000227110, TUBA8,
SCD, AC021016.3, CUL3, GATA6, RUVBL1, CPE, SNRPN, FAM20C, MIR3613, FARP1, GFPT1, DLGAP4, DPH5-DT, SPPL3, IFT88, ENSG00000215110, ACBD7, C1QTNF6, PRAME, FITM1, MPPED2, ETFDH, EDF1, PLAT, CRCP,
ARF5, MED21, RAB37, FGF14, SYNE2, KDM5D, BZW1, SCML1, AL357033.3, AC025048.1, AL390719.2, DOHH, PIK3CA-DT, AL442128.2, TMEM184A, PCBD2, KLHL12, TAF13, AGO2, HOXD1, N4BP1, ANAPC1, SNRPE, SNTG1, SNORA74C-1,
ENSG00000253695, ODC1, HARS2, DUSP11, ARMCX5-GPRASP2, NFE2L1-DT, TMEM181, SH2B2, CDC14B, PLG, MIIP, ENSG00000261067, GBP2, FAM86KP, NOXA1, STRA6, BBS12, LEAP2, PSMC2, TBCD, KLF7, PSCA, AC105271.1, ZSWIM4, TEAD4,
ITPRIPL2, WDR48, F11, NAE1, LPIN2, TIA1, S100P, TNFRSF21, MTCL2, ENSG00000203804, LLGL2, FADS3, NUDT7, G6PC3, ENSG00000256950, ZNF337, AL117378.2, FBXO34-AS1, ZNF543, NSUN5, GRAMD4, DENND4C, POLDIP2, ENSG00000260342, PRRT1B,
ZNF552, SDHAF4, C1orf116, SLBP, EVC2, AC110769.2, UBA3, XRN1, KRT7-AS, BLOC1S5, KIAA2013, AL157400.3, PIH1D1, DGLUCY, TSKU-AS1, C4BPB, PPP6C, RNF115, LOC112267969, RBM17, RPS4X, ACAA1, AC092720.1, ARRDC3-AS1, ADH5,
PAOX, LRRC71, SLC25A25, HESX1, MYNN, BAALC, GPRC5D-AS1, ELMO1, SNX30, SCAND3-AS1, MIR17HG, TCEAL1, HTD2, TRPC7, IRX3, ARX, ZNF775-AS1, MXRA8, EHMT1, DQX1, TFG, LOC102723324, ZNFX1, RAVER1, ISCU,
DENND4A, CYP4A11, GBF1, CA5A, AC016257.1, ENSG00000263219, RNU4-1, RPL9P14, DEFB121, GDPD5, MCL1, DCBLD2, DMKN, UBE2D3, APH1A, ROCK1P1, NAALAD2, LINC02980, ARHGEF18, CUL4B, ENSG00000266929, KDELR1, STAG2, CSNK1D, YBX1,
HADH, PKIB, LRP2BP, DRC8, OPLAH, PDGFB, SLU7, C1QBP, FER, DNAJB1, LINC03143, ENHO, HSPA2, GJC2, AC211476.2, SORD, ENSG00000279320, SEPSECS, TNFRSF19, AC099524.1, ANKRD16, IL6R, MTMR9, SC5D, SRFBP1,
ABCA5, TONSL, RMI1, ISM1, COX6C, ENSG00000264527, DAZAP1, SH3TC2, CMTR2, CELSR1, BBS1, POLR2I, SUMO1, TAF1C, TRAP1, SPOUT1, CETN3-AS1, SGF29, SLC39A13, RNF220, KLF3, MAPT, ELMO2P1, RASSF3, CLHC1,
CLDN7, SH3GL1, ENSG00000278951, ZFX-AS1, KMT5A, SLCO5A1-AS1, ADSL, KDM6B, SLC40A1, RNVU1-19, IL1RN, TOP1MT, TAF11, LINC00242, ENSG00000232663, ESYT2, ENSG00000239523, ACSS3, SLC67A2, NT5C2, SDK2, NFIB, CDKN1A, CFLAR-AS1, ENTPD8,
SSUH2, ZBED8L, ZNF808, CST5, CXCL12, ENSG00000282804, CHCHD2, MAFF, BLOC1S2, UTP11, CYTH2, ENSG00000267314, WDR11, ITIH2, MARCHF7, FAM186A, PCK1, LINC01271, VMA12, RAB3GAP2, EIF4EBP2, CMC1, ENSG00000248050, RPS6, RPL22,
SLC39A8, LONP2, ENSG00000274547, ENSG00000272502, RNY1P6, KLLN, AP2A2, AOC4P, ZNF549, F13B, EPC1, H2BC15, HSPE1-MOB4, LSP1P4, OTULIN-DT, AP4B1, UNC5B-AS1, ANO8, SRBD1, AC009961.1, ANKRD11, MINDY2, GSX1, LPGAT1-AS1, MAP3K2,
ENSG00000004866, RNU6-919P, ANKRD19P, CYGB, CFHR4, CLBA1, CAMSAP3, TUBGCP6, PBK, POU6F1, RMP24, MYO15A, OSBPL7, CREBL2, ZNF296, CFAP126, DTX3L, ANXA2, PRKD3, LINC01431, MRPL44, RFXANK, AL049612.1, IGFBP6, ZNF227,
PRNP, CLK3, CDKN2AIP, CCDC144CP, ENSG00000230216, SYNM, MTIF2, TMEM98, CERS2, SELENOP, GLUL, PYURF, E2F3, CAP2, BBC3, AC005920.4, ENSG00000268107, MEMO1P4, SMG1P3, SLC7A5, CASC3, NDUFS2, STX6, TTLL4, TGOLN2,
OXR1, AC145124.1, CDK4, C1orf52, CLUL1, ENSG00000273062, FP325332.1, PDZK1IP1, MMS19, ENSG00000246560, FAM114A1, HSP90AA1, NR2C2, PRKAA1, LINC02985, BCL6, TGIF1, CD70, ENSG00000253196, R3HDM2-DT, DIAPH1, HPF1, MRPL27, UBALD2, GFM2,
H4C12, GCHFR, GPBP1L1, ENSG00000213904, CFL1, MRPS35, LAMB2, DNM3, DENND10, ENSG00000280178, GCNT1, TFDP1, AC022498.1, ICAM4, TMEM123, LMBR1, NDUFC2, TDRD7, FAM78A, NME1-NME2, MIR4727, ENSG00000228242, ZFYVE27, ENSG00000253603, DVL2,
CCNB1IP1, ASXL1, SRSF7, ENSG00000228274, AC118553.1, ENSG00000273217, ST3GAL1, SIL1, WDPCP, FAM227A, ENSG00000257878, ACTN4, LINC01600, AC108136.1, HMGCR, AC015936.2, NRIP3, AP001437.1, ENSG00000274322, AC013726.1, GMFB, TFRC, LRRC40, RNF7, FANK1,
LRRC59, PLPPR1, VKORC1, CABLES2, TBC1D9, CRBN, EIF3M, RXRA, MIR4664, LOC100422020, CCDC88C, RNASEH1, CCNE2, TPI1, CFAP65, TMEM168, LINC02418, CHURC1, MIR6771, RNF216P1, HIST1H3C, CABP1, XRCC2, ENSG00000277072, SFXN4,
ASB1, CCNB3, GINS2, RNF186, MARCHF4, DSP-AS1, POLR2B, ZBTB20, TSSK3, SEMA6A-AS1, SERPINB1, PLCD4, SEC14L5, MOK, SAMM50, EXOC4, R3HDM2, RPTOR, LOC124904411, NUTM2A-AS1, ENSG00000229143, AFF1, EML1, ERI1, F7,
RPLP0, PTPN11, ABCC6, ENSG00000249673, RWDD1, KHK, SNRNP200, HES6, STN1, FBP1, ENSG00000280357, FBXO44, ENSG00000264914, ENSG00000230570, EIF4EBP3, CGRRF1, SCAT8, ENDOV, AADACP1, ARHGEF16, AC002553.1, KHDRBS1, BRI3, VIP, ENSG00000280440,
CGGBP1, PTK2, ZNF468, THOC3, TXNRD1-AS1, LOC124902923, TBC1D23, DFFB, MAN2A2, SPIDR, PDK2, ENSG00000275406, MDH1, PACC1, ENSG00000259467, RAD23A, H4C16, PFKFB4, DGCR6L, DDX5, TANGO6, LATS2, TMC4, APOBEC3B, ENSG00000214900,
XPO1, SLC28A1, LACTBL1, FXN, AC108751.4, LINC02722, RCOR1, ENSG00000278400, VSTM2A, ENSG00000256030, SYCE3, ENSG00000234571, SF3A1, PDHA1, ENSG00000228835, AL356652.1, PIERCE2, VMP1, PCLAF, SCAF8, AC005920.1, RUSF1-DT, ING2, ATP5MF, GLMP,
ABAT, EFHC1, RLF, SPINK9, SAMD8, ENSG00000273084, LINC01291, SLC25A42, PRSS27, TRAF3IP2-AS1, NBR2, AC005625.1, CSNK2A1, FUS, NPIPB2, U8, MRPL36, AC024581.1, UBR1, COL4A3, HPS4, ENSG00000262481, ENSG00000267530, ADAM11, RPL41,
ENSG00000247844, CNEP1R1, ANO10, AC068205.2, ENSG00000235237, TRIAP1, AGAP11, HMGXB4, MYG1, ENSG00000273345, USP41P, RHOBTB2, ENSG00000228350, EOLA2-DT, ARID4A, MEIS2, SLC25A16, AC118658.1, ENSG00000273155, NRARP, AUNIP, ANXA2R, GGACT, ANKRD53, ASB16-AS1,
ITGB3BP, ENSG00000227722, ENSG00000282836, STK24, AC138932.2, PKD1L2, MIR4790, Metazoa_SRP, LRRC36, KLHL17, ZBED11, STARD9, AC093752.2, LINC01607, PI16, Z93930.2, ENSG00000270435, ABCA15P, BAZ1A-AS1, REXO2, GTF2I, AQP10, TFB2M, LINC01831, GTF2IP12,
JAML, ZNF484, TOP1, MCCC1, ENSG00000233780, GS1-204I12.4, SUB1, CPSF4, FMC1-LUC7L2, AGBL2, IER5, ENSG00000244255, CCND3, PPP4R3B, CTBS, MGAT5B, ARL5B, AP3S1, SLC30A10, ENSG00000259827, EOLA2, DYRK2, ZDHHC7, LARGE1, CDK11A,
USF2, ZNF213-AS1, IQCN, AL110115.2, LINC00620, ENSG00000215483, ENSG00000280035, CUEDC1, SLC2A4, ATOSA, SCN1A, AHCTF1, FZD4-DT, ABCC2, TDRP, MBLAC2, TACO1, TLE1, ATG3, TIMM17A, LOC124904890, SNRPD1, ENSG00000259342, SUSD3, RNF183,
CELSR3, PKIG, AC131391.1, CPPED1, DUSP19, USPL1, SLC20A2, ZNF385C, TRMT61A, NANS, FZD9, NEK2-DT, TUBB2B, RAD50, DZIP3, BLTP3A, BTG2, LINC02880, RNU6-1301P, SYT6, SPRING1, NAT14, PON2, ENSG00000279546, VPS41,
NUBPL, RPPH1, ENSG00000246334, AMD1, FANCI, GEMIN8, PHKB, SPSB4, ENSG00000259702, LITAFD, HMGN3, STC2, SLC36A1, PKDCC, ENSG00000254779, CCT3, AKAP7, TRAM1, AC013546.1, TTC9C, B4GALT2, SLC6A6, FBLL1, CASC11, FAXDC2,
MIR3161, PSMG3-AS1, CPD, AC087854.1, CTSE, HOXA5, TRNP1, SNAP25-AS1, PLBD2, PRPF6, ENSG00000257287, TMEM33, AC022400.4, AC007383.3, ZKSCAN2, SPATA31G1, CPB2, FOXM1, RND1, MIR3913-1, AURKAIP1, MICOS10-DT, COX20, ZBTB40, NCOA2,
PIERCE1, ZNF589, STK40, TBC1D1, CSRNP2, RIPOR3, TBC1D8-AS1, HMGA1, PBDC1, HAVCR1, ETFA, AC020931.1, POP7, PLS1, TSPYL2, STXBP5-AS1, RNU11, AC084018.1, SDC2, SH2B1, AC008443.4, LINC02351, PDE4D, ENSG00000259943, SUZ12,
SNORD104, CORO1C, CEP55, ARHGEF28, RCL1, NCOA3, CELF1, RGPD8, ZNF781, HK2, TMEM86A, AP001107.5, TMPRSS9, NBPF12, ENSG00000255864, CUL1, AXIN2, ENSG00000228700, AKT1S1, RLIG1, TMEM221, ARL6IP5, LINC02323, NFATC4, IGF2BP3,
EGOT, PC, ENSG00000226803, NHP2, NCSTN, BCRP3, TBC1D8, MIR4519, EBPL, PRKD2, NECAP2, GLTPD2, ZNF17, SARDH, NHSL3, ENSG00000259910, ABLIM3, PYGB, STAP2, EXOSC7, ENSG00000169093, FCGR2A, ENSG00000277108, MAPK8IP1, MOB4,
ENSG00000269755, NFIA, ADPGK, CEP152, USP6NL, CASZ1, AJ009632.2, AL117332.1, RO60, ENSG00000269139, PRPF40B, PRRC2A, TMEM39B, TMEM191B, TUBB2A, DPP4, GPAT3, ACSL1, MITD1, CASP6, HERPUD1, RASGRF1, FAM120A, LINC02008, TRIM33,
PSTK, COX8A, HSPA5-DT, CIAO2B, SMAD4, AL137060.3, NEDD9, STAT1, AL136985.2, ENSG00000248128, CHML, ZNF195, ENSG00000254699, HAUS5-DT, ENSG00000255400, SRRM5, ZNF461, RNF6, RASAL2, USP32, ENSG00000248503, WWC2-AS2, DGAT1, MASP2, HOOK2,
TMEM41B, AC008738.1, SCAND3, MAP2K2, ENSG00000268744, MSMB, AURKA, CEP170, ENSG00000233547, PTGDS, LINC01968, FAM76B, MRPS33, HOXA4, MYO1B, ARMCX5, AL356310.1, TRIQK, MIR3193, PIAS3, XBP1, DST, AL161937.1, UBE2F-SCLY, CFAP418,
ENSG00000186854, SOCS7, FRA10AC1, SRXN1, ENSG00000180071, CCDC107, EMC4, IGFALS, MIR7-3HG, PHB1, CAPN5, CSTB, ENSG00000269859, DUSP7, LOC105377329, GPC6, RNF168, FAM8A1, NOD2, PFN1, LOC105374308, ENSG00000213310, INKA2, HILPDA-AS1, KANK1,
TIMM23B, GTF2A1-AS1, LINC02458, SNHG29, CIAPIN1, LRMDA, ZFAS1, LINC02684, SLAIN2, SPTBN1, FRMD4B, SGCA, OTUD1, TES, HYAL1, NEK7, ENSG00000243044, ANXA11, SNRPA1-DT, ZNF575, EAPP, AC068418.1, FBN3, RAPGEF3, TCAF1,
ENSG00000124593, MAN2C1, PLD6, CNTRL, AL450468.2, BCAR1, NCAM1, NEU1, EOLA1-DT, RNU6-813P, TNS3, FTCDNL1, ENSG00000260170, LAMP1, RXRB, POLR2C, ENSG00000178882, LINC02482, AL163953.1, THOC2, AC010205.1, CLDN6, PGC, ANKRD40, THBS1,
ANKHD1-EIF4EBP3, SLC41A2, LOC100128362, SLC46A1, NDST1, GPN3, ENSG00000280890, UBE2Z, E2F2, YME1L1, APBB2, SLCO2A1, MIR4530, CHDH, ENSG00000238287, GOLGA5, CES1, OSGEPL1-AS1, ACBD5, HS3ST3B1, VTRNA1-1, ENSG00000271284, B4GAT1-DT, SEMA4G, SPOCK2,
RPL3, CADM2, CAPG, RNU5D-1, TNNT1, MTSS2, AGK-DT, LNCATV, SLC4A7, CTDSP1, S100A16, ENSG00000257512, UBP1, SLC19A1, AL354861.3, AL157813.1, CHPF, ENTPD6, AL034548.1, ZNF268, RNVU1-26, ATP7B, JAK3, SNX12, SRD5A3-AS1,
SMLR1, HMGB1, ZNF114, TMEM256, ENSG00000064489, CIRBP, TRAV41, AC005972.3, GINM1, ENSG00000279591, EHMT2, KLHL5, TNRC6B, SLC16A13, PNPT1, LIMS1, LMLN, RNU6-490P, SIPA1L1, CHSY1, ENSG00000224043, AC113146.1, PAK1IP1, ENSG00000220378, CREB3L3,
ZBTB37, H2BC17, RARS1, PAM16, RNF111, PIGT, AATBC, ENSG00000272980, ENSG00000276784, ADAM15, FDX1, LAPTM4B, MIR3142HG, INTS6-AS1, MAFTRR, ENSG00000282996, ENSG00000271938, ZNF501, PPP1R14B-AS1, TXNRD1, LRRC8A, AC009950.1, LINC01823, PSME4, CHRM1-AS1,
ENSG00000261439, MTX2, SCFD1, MAPK8, RPS6KB1, SSNA1, TMEM18, TM4SF5, SNRPB2, LOC101929698, ZBTB4, NDUFB7, RPL9P12, LOC101927702, CCDC15, FTO, PHPT1, EID1, RELA, AL161669.1, SIRAL2, GTF2IRD1P1, PAX8, NAGPA, KCTD20,
MTG1, TRIM52, NIF3L1, AC079305.3, SLC7A11, MRGPRG-AS1, GYG1, MARVELD2, AC245014.3, ZNF567, NAB2, ENSG00000224467, KLHDC1, AGBL5-AS1, MFGE8, CNTNAP5-DT, AC078929.1, TNRC6A, UBE2D1, ZNF529, TPRG1, TMEM134, COXFA4L3, PRKG1-AS1, ETFRF1,
AL139412.1, AFM, ENSG00000259424, ENSG00000248926, PI4K2B, RALY, NUTM1, FKTN, VWC2L, STK38, ENSG00000260420, CEP135, CDIP1, SMAD5, ELMOD3, REG4, ZSWIM7, ENSG00000279799, LIG4, DDX19A-DT, ENSG00000236341, ALOXE3, ARHGAP33, MRPL58, FKBP14,
TBC1D4, KBTBD2, IER3, AL353771.1, FRG1-DT, NOMO2, VPS11, PAQR4, FAM86B3P, RNASEH2B, ENSG00000278987, RNVU1-14, PPCS, FOSB, HMGCS2, RP1, REV1, TSSK6, SDHA, UTP14A, SH2D3C, LGALS8, LAMTOR1, POP4, BZW2,
CTXN1, CBX4, ACTR3, RABGGTB, HADHB, AC011005.4, TMEM200C, IMMT, POR, GTF2IP4, GNAI2, NFXL1, CAPZA2, NEDD4, PPID, C12orf76, GTF2F2, NACC2, CHORDC1, CABLES1, ZFAND1, ENSG00000260352, EPB41, LINC00862, C19orf12,
AC026202.3, ENSG00000260498, ZMYM5, SNORA78, CRK, SERGEF, LGI3, CTNNBL1, CLGN, ENSG00000223799, ENSG00000197099, ENSG00000200084, ENKD1, AVL9, KIAA0513, CGN, ACVR1, ENSG00000259121, LINGO1-AS1, LINC01484, DEPP1, RPL17-C18orf32, AC083900.1, ESCO1, ENSG00000262728,
PINK1, ORM2, AL031123.2, DHRS4L2, NEK2, AC108863.2, CLDN16, STK32C, ECI2, PGRMC2, SLC38A6, ERP29, USE1, VTRNA1-3, ITLN2, ENSG00000249746, TLE3, NBPF9, CPN2, ENSG00000213061, SHF, AC005785.1, ENSG00000230647, P4HA1, RNF13,
HECW2-AS1, FRMD8, PCLO, RELL1, CFAP276, FUBP3, DOCK7-DT, NUP58, ANKUB1, DAAM1, NDUFA7, SERPINA10, NOP10, SCAMP1-AS1, SERPINF1, CNKSR3, MUSTN1, AEBP2, OGFOD3, OPRM1, ASB17, SH3RF2, AC009126.1, HNRNPUL1, POMK,
SMO, AL162595.2, CALR, SDC1, MRPL10, RN7SKP92, E2F8, FRS2, RBM4B, ENSG00000233044, AC067750.1, LINC01852, CNOT8, ZSCAN9, CFAP65-AS1, NAGLU, ENSG00000256164, SULT2A1, WASHC4, LINC01145, KLHL2, NPC1, C1orf53, HSF2, ENSG00000249175,
RAD17, MKNK2, EXOSC8, JMJD4, MALSU1, LOC105369187, RN7SL3, ENSG00000253549, ENSG00000280057, FSD1, MANSC1, POLR1HASP, AL359710.1, RILP, MIR4512, MRPL30, ENSG00000226580, ENSG00000184220, CEACAM1, CYREN, FAM117B, UROD, SNORD48, C2orf92, SLC1A4,
PCTP, ENSG00000258527, PUS1, PCDH1, IDH1, CC2D1A, AL109933.1, MAG, HCAR3, JRK, PPT1, AC105137.2, TGFA, SCMH1-DT, FADS1, LLGL1, ENSG00000276528, NUCKS1, GLG1, GLIS2, FASN, CHD2, ENSG00000261717, TMEM131L, LRPAP1,
NGLY1, LOC100128079, ENSG00000279650, ENSG00000223745, LOC124906712, AC013549.3, CIPC, PDE4DIPP6, AC126763.1, SYS1, TJP1, Z94721.1, NEK3, ENSG00000250222, YWHAH, LOC107984851, ETAA1, SMURF1, FOXN2, SLC60A1, PDE6B, SNHG20, DRC9, YWHAB, VMA21,
DAP-DT, ENSG00000261242, HNRNPUL2, CCDC183, DELE1, DDX3X, RNU6-645P, RSL24D1, GDF15, FOXP2, SAMD3, GHRL, GPC1, AC104135.1, NR4A3, METTL21A, WDR75, CYTH1, POMGNT2, SLC75A1, HPN, CCDC149, NEK9, LUC7L, ENSG00000229365,
CDH2, OSBPL9, FBXL19-AS1, VAV3, ZNF185, CT62, RPSAP54, AC104695.4, HIVEP2, ZC3H7A, ENSG00000267110, ENSG00000227589, NKD1, FYRD1, ROCK2, SMARCD3, MYO3B-AS1, ZNF385A, OLFM1, POLR1C, PIGL, AC124861.1, PSMD9, ENSG00000236255, CDK8,
LY6S-AS1, ENSG00000215158, ENSG00000272298, PPP2CB, C3orf38, RPSAP31, FAR2P3, PDZD2, SELENOH, PLEKHA1, NEMF, DDX1, MTSS1, RNA5SP60, SCLY, MBD5, CARMIL2, DNAJB11, HOMER1, ZNF555, FH, SBDSP1, FAM234A, AP001178.3, SNHG11,
ENSG00000259699, MAP4, LINC01586, LINC02029, EFCAB7, YWHAG, ARHGEF39, AHRR, AP1G2, MCEE, MARCHF5, YAE1, SNORD45C, LYZ, TMEM139, AL136131.3, SVIP, COQ8B, ZNF638, ALDOC, ANXA9, ENSG00000273734, MXI1, RASSF5, AC137630.3,
CTSB, ELAVL1, CLTCL1, AC005632.3, AC026620.1, HM13, TXNDC5, RNU6-384P, RADIL, MIR3180-4, TDRD10, AC092120.1, MAZ, SERF2, ATF3, PPIL4, TBCCD1, CFAP97D1, GALNT12, ENSG00000236347, PPP1R18, SRSF4, GLYR1, ENSG00000280139, PELO-AS1,
IRF2-DT, CLK4, CAND1, ENSG00000228782, NEK5, MPV17, NUP188, ELP1, OTULIN, CCDC43, LINC02288, NAT9, RBFOX2, DACT3, TOX4, IL10RB, CEACAM16-AS1, STT3A-AS1, PRR4, SLC16A3, FAM81A, NECTIN1, ARFGAP1, NF1, ARB2A,
MCM8-AS1, CASTOR3P, ZNF217, ITPKA, ENSG00000249240, MIR5708, LOC124900562, HERPUD2-AS1, ARHGAP22, HSF4, HERC3, ENSG00000253320, TCP11L2, HMOX1, NOX5, ENSG00000279744, PLEKHG5, SLC22A11, KLC1, TAF10, CFAP69, ASPSCR1, TOGARAM1, AC104662.2, ITPRID2,
BDNF, CCNT2, COLEC11, ENSG00000248235, U2AF2, LTBP1, SFT2D2, RAB29, PDZD8, EXPH5, ZNF142, GAS5, WDR76, SNHG5, ENSG00000235911, EVA1A-AS, AL354813.1, TOB1-AS1, RAB13, KCTD5, AAMDC, TRAK2, LIMK2, RPL4P6, RC3H1,
ARHGDIA, CDC42EP1, RXFP3, ZNF267, FGGY, ANGPTL1, AC009087.1, IDH3B, SNHG32, GFM1, STAR, ARPP19, SDCBP2, SH3TC1, ENSG00000240006, CFAP410, IER2, ENSG00000280040, ESF1, TMEM150B, SNAI1, ENSG00000279221, IFIT5, ERICH1, CHD1L,
ETF1, ZNF84, POFUT3, ENSG00000281656, ENSG00000259709, SLC7A7, AC073314.1, ENSG00000230337, CBX2, C2orf68, STXBP5, MPZ, LINC02944, MATN3, BCO2, MRPS34, CEP95, NBAS, TTC34, ENSG00000229906, HAX1, HAP1, SCRIB, ENSG00000229931, PSMD3,
RORA-AS1, CCNL1, OR8B6P, SLC25A24, ALG1L1P, ETV6, NSUN6, LINC02961, CD68, ERRFI1, COG6, FALEC, TGILR, NRSN2-AS1, KREMEN1, ADPRS, AL513165.1, LINC02614, SMARCD2, SS18L1, NKAIN4, AP5B1, ENSG00000283411, N4BP2L2, ZSCAN25,
NAA16, NOP14, ENSG00000231988, BSG, ESPN, BAMBI, PRKAG1, OXSM, ENSG00000272259, ABRAXAS1, AP001267.2, HERC5, ENSG00000244480, ENSG00000277583, MAP3K14, LSR, PEDS1-UBE2V1, STS, RBMS3-AS3, AC139530.1, MIPEP, ENSG00000250910, ENSG00000245059, TAF9, MAB21L3,
SDK1, ENSG00000225975, AC137579.1, UQCRQ, SCN4B, SH2D5, SNHG12, ACADM, CCDC121, MYOCD-AS1, AL049874.3, UBTF, FSAF1, TYRO3, PDZK1, SCPEP1, VN1R103P, ENSG00000203761, ZNF263, DZIP1, SLC15A4, MGAT2, SCO1, DHRS2, DNAJC24,
ARHGAP4, ZC3H6, THAP6, TTC23, MPIG6B, AC015912.1, HSPG2, TMED7, ENSG00000255432, DECR1, CIP2A, POGZ, AC254633.1, SRP72P2, AP001267.1, SEMA6C, ZMYM4, MAGI1, MOCOS, FABP1, ENSG00000260782, MICU2, PIKFYVE, PRRC2B, PFN2,
RASL10B, RPS18, MED1, RPS15, PRUNE2, SNORA60, LOC107986822, PRRT3-AS1, SOD2, RASSF4, ENSG00000215177, AP002761.4, MIR34AHG, NCAPD2P1, SPNS2, PDS5B, RFC4, ENSG00000274760, TIMP2, ENSG00000230146, UGDH, ANKS4B, MXRA7, SWI5, DGKG,
TTL, BEX1, DDX55, USH1G, SMPD1, PDSS1, SDE2, DRAP1, TBPL1, IRS1, MPHOSPH10, UGT2B10, ID2-AS1, ANKMY2, DKK1, DSE, CBX3, MCMBP, RABL2B, AL451085.1, STRADB, SULT6B1, CCNH, MAP3K6, ENSG00000253257,
STARD13, PPAN-P2RY11, AHNAK, AC009720.1, ENSG00000181741, NDUFA10, SERPINA7, EARS2, ENO1, ZNF823, NOL3, GCLM, HSD3B7, PIPOX, OGFOD2, LOC124904695, H4C3, EFCAB10, PNPLA7, AGPS, ENSG00000263934, ZFYVE9, PRKD3-DT, RN7SL635P, AC084876.1,
PHF20, ENSG00000233255, CHN2, ZNF75D, SGTB, KCNJ11, ENSG00000253582, AC009560.1, C11orf52, SNX29, RNVU1-31, SLC6A8, ENSG00000230438, EEF1D, LDHA, NDUFAF5, AC005224.1, RN7SL494P, KDM1A, NOP58, SRRT, ZNG1F, CERCAM, MCC, ENSG00000196096,
SHANK2, LOC105372705, ENSG00000265008, SASS6, KPNA2, SLC9B1, ECSIT, FBXL4, ENSG00000262660, AL360270.3, ENSG00000111671, ENSG00000238150, ENSG00000271495, AC011456.1, CDK6, GYG2, ISX, SERPINA1, MAP2K4, RC3H1-DT, KLHDC8A, CLN8-AS1, RAD51C, INTS7, MIR5188,
ENSG00000268061, ANKHD1-DT, PPP1R15A, TLNRD1, ENSG00000264404, ENSG00000233081, IL17RB, ARGLU1, LRP6, ENSG00000236514, TMEM268, VEGFD, H1-10, AC134312.6, ADAT2, AC009955.2, ENSG00000280151, NKAIN1, ENSG00000255234, ENSG00000272556, RAD23B, FLJ30679, AC100835.1, TMEM198B, CLPTM1,
HTRA4, SCML4, TMEM216, POMT1, SRP9, MED14, PPP1R9A, SLC30A6-DT, SLC25A13, MYH9, VTA1, AK7, ATP8B1-AS1, VRK3, PLAC8, AFF4, SF3A2, LDLRAP1, ENSG00000266997, ENSG00000245958, CHEK2, LMO7, ZNF766, GASK1B, SSR1,
MYO10, BNIP3, AC008750.5, STK4-DT, STARD7, TTC28, ARHGAP24, WIPI2, EPS8, PCBP1, AC008572.1, LRRC56, APPL1, RNU4-2, ATP6V1G2, KLHL20, ENSG00000182621, ENSG00000261423, VASN, TMED3, CTSH, MYL6, ATAD2B, TMBIM4, GGNBP2,
HDAC1, TOMM40, STX18, ARID3B, MIR6081, FMO5, TOM1, RNU6-409P, KLHDC10, NBPF11, TMEM60, SAR1B, HES1, ENSG00000214646, SACK1A, NHERF1, LSM5, TMEM11-DT, PLEKHA8, KMT5C, PREX1, AK3, CCS, CNPPD1, ENSG00000225046,
DNAJC25, RNMT, CSK, COG4, PGCKA1, STAM2, B3GALT6, TSPAN10, HBZP1, SCARB1, SIAH1, PCYT1B, ENSG00000283162, ENSG00000250622, FOXO1, ENSG00000274114, DMAP1, ENSG00000260914, ORAI1, LRAT, LAP3, COIL, ITPR1, AL023806.1, AC016405.2,
CENPF, VOPP1, CDH24, ENSG00000214189, CILK1, ZNF805, USP36, RANBP6, EPHX2, CCAR1, PDK3, MIRLET7I, TMEM120B, LRRC57, CIMIP2C, C8A, TAF15, AC021785.1, ZNF253, EXOC2, RARA, PPM1A, HGFAC, ELOVL1, SPRYD4,
LNC-LBCS, LRRC47, RAB5B, PGF, HNRNPR, AL049775.3, COX4I1, SYT5, STX18-AS1, AP000769.2, CUX1, RNF139, ETNK2, RWDD4, AGXT2, ENSG00000257135, TEF, CP, PROSER2, VSNL1, MAP2K1, B4GALT7, COX6CP7, CD36, PACSIN2,
PLD2, IHH, LBX2-AS1, ARG1, ZC3H18, SCARB2, MYCBP2, NAPG, AL606970.1, PEMT, ENSG00000279533, ENSG00000223653, ZFAND3, C17orf75, AL157371.1, ENSG00000269961, ENSG00000267174, PRLHR, TSLIG3B, MTERF4, ENSG00000259984, SPICP4, KSR1, EFEMP2, AL354919.1,
RCAN1, SACK1D, CCDC7, SEC11C, RNF34, TMEM202, PARP10, MECR, MYD88, METTL8, PAIP2, ENSG00000254929, ENSG00000213999, NR1H3, MED4, CCDC22, ENSG00000254099, BPIFB2, UBE2B, RNF149, KIFC3, GDF11, SNHG25, ENSG00000254275, RN7SL2,
ALAS1, KANSL1, AOX1, USP53, AGAP1-IT1, DNASE1, SHLD2, LRRK1, DHX30, MTTP, DBI, ENSG00000248925, AL160291.1, METTL15, ZNF444, NDUFA13, PLEKHH1, ANO6, TTC4, SMOX, ARG2, ATP6V0E1P1, C2orf42, ACY1, TRCR1
